Disease: Axenfeld-Rieger syndrome
Species: Drosophila melanogaster
Database: Alliance of Genome Resources disease annotations
Description: An eye disease characterized by anterior segment ocular dysgenesis in addition to systemic abnormalities such as dental, cardiac, craniofacial, and abdominal wall defects.
Identifier: DOID:14686
Synonyms: Axenfeld anomaly; Axenfeld-Rieger anomaly; Axenfeld-Rieger anomaly with or without cardiac defects and/or sensorineural hearing loss; Axenfeld syndrome; iridogoniodysgenesis with somatic anomalies; RGS - Rieger syndrome
Parent terms: is a autosomal dominant disease; is a syndrome; is a Eye Abnormalities
Child terms with annotated genes: Axenfeld-Rieger syndrome type 1 (1); Axenfeld-Rieger syndrome type 3 (2)
Evidence codes: IEA electronic annotation

Associated genes (2):
- croc (crocodile): implicated via orthology, IEA based on FOXC1 (Hsa), foxc1a (Dre)
- Ptx1 (Ptx1): implicated via orthology, IEA based on PITX2 (Hsa), pitx2 (Dre)

Further genes annotated to more specific terms (1):
dpp
